Organism: Drosophila melanogaster
Source: Gene Ontology annotations
Aspect: molecular function
Evidence codes: EXP inferred from experiment; IEA electronic annotation; IMP mutant phenotype; ISS sequence or structural similarity

Genes annotated directly (5):
- Sirt1 (Sirtuin 1): enables, IEA
- Sirt2 (Sirtuin 2): enables, IMP (has input ATPsynB; part of positive regulation of oxidative phosphorylation; occurs in mitochondrion) PMID:25023514; IEA
- Sirt4 (Sirtuin 4): enables, IEA; ISS
- Sirt6 (Sirtuin 6): enables, EXP PMID:35091469; IEA
- Sirt7 (Sirtuin 7): enables, IEA

GO term: NAD-dependent protein lysine deacetylase activity
Catalysis of the reaction: N(6)-acetyl-L-lysyl-[protein] + NAD+ + H2O = L-lysyl-[protein] + 2''-O-acetyl-ADP-D-ribose + nicotinamide. This reaction transfers an acetyl group from a protein to NAD, producing nicotinamide.
Identifier: GO:0034979
Synonyms: NAD(+)-dependent protein deacetylase
Parent terms: is a NAD-dependent protein lysine deacylase activity
Child terms with annotated genes: histone deacetylase activity, NAD-dependent (5)
